Organism: Drosophila melanogaster
Source: FlyBase phenotype annotations (phenotypic class, or the anatomical structure affected)

Genes whose perturbation gives this phenotype (61):
- 2F26 (2F26): 2F26<unspecified> (somatic clone) PMID:12702686
- Adv (Additional veins): Adv<1>
- apx (apexless): apx<1>
- ara (araucan): ara<DFM3> PMID:8620542
- ash2 (absent, small, or homeotic discs 2): ash2<I1> (ectopic, somatic clone) PMID:12068954; ash2<S112411> PMID:12068954
- ast (asteroid): ast<1> PMID:17247151
- bs (blistered): bs<03267> PMID:9550715
- ci (cubitus interruptus): ci<Ce-2>; ci<Ce-2> PMID:10102270; ci<94> (somatic clone) PMID:11171398
- cos (costa): cos<unspecified> (ectopic, somatic clone) PMID:12702686
- Cul3 (Cullin 3): Cul3<gft2> (somatic clone) PMID:15511641; Cul3<06430> (somatic clone) PMID:15511641
- cv (crossveinless): cv<1> PMID:15711536
- cv-c (crossveinless c): cv-c<c>
- D (Dichaete): D<5> PMID:10852492; D<g152> PMID:10852492; D<10> PMID:10852492; 1 more
- dbr (debra): dbr<EP9> (ectopic, somatic clone) PMID:12791275; dbr<EP9> (somatic clone) PMID:12791275
- Dd (Dullard): Ctdnep1<G0269> PMID:21790556
- Delta (delta): Delta<M1> PMID:9169839; Delta<RevF10>
- dpp (decapentaplegic): dpp<hr27> PMID:10769238; dpp<s22> PMID:9056776; dpp<d6> PMID:10769238
- Dr (Drop): Dr<Δ68> (dorsal, somatic clone) PMID:11546743
- EcR (Ecdysone receptor): EcR<k06210> (ectopic) PMID:10753511
- en (engrailed): en<1>
- fs(1)N (female sterile (1) Nasrat): fs(1)N<rv1> PMID:8510653
- fu (fused): fu<52> (distal) PMID:12142023; fu<52> PMID:28305630; fu<52> PMID:15726444; 17 more
- gammaTub23C (gamma-Tubulin at 23C): γTub23C<Pl-2> PMID:18780727
- gbb (glass bottom boat): gbb<1> (distal) PMID:9636086; gbb<1> PMID:9636086
- Gp150 (Gp150): Gp150<k11107b> (ectopic) PMID:11867535; Gp150<4> (ectopic) PMID:11867535; Gp150<k11120b> (ectopic) PMID:11867535; 1 more
- gro (groucho): gro<1> PMID:7588079
- H (Hairless): H<6>
- hh (hedgehog): hh<Mrt> (cold sensitive) PMID:7867491; hh<Mrt> PMID:24931604; hh<Mrt> PMID:17571073
- Hsc70-4 (Heat shock protein 70 cognate 4): Hsc70-4<195> (ectopic) PMID:10569241
- hth (homothorax): hth<Meis1-P2> (proximal, somatic clone) PMID:10704395
- kn (knot): kn<col-1> PMID:10375526; kn<1> PMID:10654600; kn<SA1> PMID:10654600; 3 more
- Mad (Mothers against dpp): Mad<12> (cell autonomous, somatic clone) PMID:11290719
- Moe (Moesin): Moe<C858> PMID:16682173; Moe<C858>
- N (Notch): N<55e11> (ectopic) PMID:10683181; N<nd-3> PMID:10493744; N<l1N-ts2> (heat sensitive) PMID:12782270; 8 more
- nac (neuronally altered carbohydrate): Gfr<Gfr-1> (heat sensitive) PMID:16344471; Gfr<Gfr-2> PMID:16344471
- pb (proboscipedia): pb<hs.PB> PMID:9178011
- Pka-C1 (Protein kinase, cAMP-dependent, catalytic subunit 1): Pka-C1<unspecified> (ectopic, somatic clone) PMID:12702686
- Poxn (Pox neuro): Poxn<hs.PN> PMID:9183748
- ptc (patched): ptc<6D> (ectopic) PMID:7588069; ptc<5> (ectopic) PMID:7588069; ptc<unspecified> (ectopic, somatic clone) PMID:12702686; 2 more
- rasp (rasp): rasp<M82> (somatic clone) PMID:11748147
- rho (rhomboid): rho<hs.PSt> PMID:10331978; rho<ve-1> PMID:15013794; rho<ve-1> PMID:7883070; 8 more
- rl (rolled): rl<1> PMID:10835392
- S (Star): S<X155> (germline clone) PMID:10331978
- salm (spalt major): salm<unspecified> PMID:15079076
- sbb (scribbler): sbb<6> (somatic clone) PMID:11092812
- sbs (stubs): sbs<1>
- sh-5 (short 5): sh-5<1>
- shf (shifted): shf<1>; shf<x33> PMID:15691766; shf<x33> PMID:22383891; 4 more
- shi (shibire): shi<1> PMID:10704384
- slmb (supernumerary limbs): slmb<1> (ectopic, somatic clone) PMID:10557210
- sog (short gastrulation): sog<EP7> PMID:9012523
- sotv (sister of tout-velu): sotv<1.8.1> (somatic clone) PMID:15056609
- Su(H) (Suppressor of Hairless): Su(H)<2> PMID:9169839
- svr (silver): svr<1> PMID:16556608; svr<poi> PMID:16556608
- tkv (thickveins): tkv<7> PMID:22949619
- ttv (tout-velu): ttv<02055> (somatic clone) PMID:15056609
- ven (venation): ven<1>
- vg (vestigial): vg<s2> PMID:8923297
- vn: vn<1>; vn<1> PMID:10331978
- Vno: Vno<1> PMID:28305413
- wds (will die slowly): wds<1> PMID:4631596; wds<2> PMID:4631596

Further genes annotated to more specific terms (1):
tt

Phenotype: wing vein L3
The third most anterior longitudinal vein of the wing blade.
Identifier: FBbt:00004761
Synonyms: fused fourth and fifth branches of radius; radius 4+5; wing veins R4+5
Parent terms: is a longitudinal vein
Child terms with annotated genes: campaniform sensillum L3-1 of wing vein L3 (1); campaniform sensillum L3-2 of wing vein L3 (1); campaniform sensillum L3-3 of wing vein L3 (1)
